Disease: congenital hydrocephalus 4
Species: Caenorhabditis elegans
Database: Alliance of Genome Resources disease annotations
Description: A congenital hydrocephalus that has material basis in heterozygous mutation in the TRIM71 gene on chromosome 3p22.
Identifier: DOID:0070685
Synonyms: Congenital Communicating Hydrocephalus 1; HYC4; HYDCC1; TRIM71-RELATED CONDITION
Parent terms: is a autosomal dominant disease; is a congenital hydrocephalus; is a communicating hydrocephalus
Evidence codes: IEA electronic annotation

Associated genes (1):
- lin-41 (Protein lin-41): implicated via orthology, IEA based on TRIM71 (Hsa)
